neuromuscular process
Homo sapiens, Harmonizome dataset GO Biological Process Annotations 2015

Any process pertaining to the functions of the nervous and muscular systems of an organism. (Gene Ontology, GO_0050905)

Link: http://amigo.geneontology.org/amigo/term/GO:0050905
Set type: biological process

Genes (83):
- AARS1 (alanyl-tRNA synthetase 1)
- ABL1 (ABL proto-oncogene 1, non-receptor tyrosine kinase)
- ABL2 (ABL proto-oncogene 2, non-receptor tyrosine kinase)
- ABR (ABR activator of RhoGEF and GTPase)
- ADCY5 (adenylate cyclase 5)
- AGTPBP1 (ATP/GTP binding carboxypeptidase 1)
- ALDH1A3 (aldehyde dehydrogenase 1 family member A3)
- APLP2 (amyloid beta precursor like protein 2)
- APP (amyloid beta precursor protein)
- ATP2B2 (ATPase plasma membrane Ca2+ transporting 2)
- ATP8A2 (ATPase phospholipid transporting 8A2)
- ATXN2 (ataxin 2)
- BCR (BCR activator of RhoGEF and GTPase)
- BLOC1S4 (biogenesis of lysosomal organelles complex 1 subunit 4)
- CACNA1A (calcium voltage-gated channel subunit alpha1 A)
- CAMK2B (calcium/calmodulin dependent protein kinase II beta)
- CHRNA1 (cholinergic receptor nicotinic alpha 1 subunit)
- CHRND (cholinergic receptor nicotinic delta subunit)
- CLIC5 (CLIC family member 5)
- CLN3 (CLN3 lysosomal/endosomal transmembrane protein, battenin)
- CLN8 (CLN8 transmembrane ER and ERGIC protein)
- CNTNAP1 (contactin associated protein 1)
- DLG4 (discs large MAGUK scaffold protein 4)
- EI24 (EI24 autophagy associated transmembrane protein)
- FGF12 (fibroblast growth factor 12)
- FGF14 (fibroblast growth factor 14)
- FOXS1 (forkhead box S1)
- GAA (alpha glucosidase)
- GCH1 (GTP cyclohydrolase 1)
- GIGYF2 (GRB10 interacting GYF protein 2)
- GLRA1 (glycine receptor alpha 1)
- GLRB (glycine receptor beta)
- GM2A (ganglioside GM2 activator)
- GPR88 (G protein-coupled receptor 88)
- GRIN2A (glutamate ionotropic receptor NMDA type subunit 2A)
- GRIN2B (glutamate ionotropic receptor NMDA type subunit 2B)
- GRIN2C (glutamate ionotropic receptor NMDA type subunit 2C)
- GRIN2D (glutamate ionotropic receptor NMDA type subunit 2D)
- HERC1 (HECT and RLD domain containing E3 ubiquitin protein ligase family member 1)
- HEXB (hexosaminidase subunit beta)
- HMX3 (H6 family homeobox 3)
- HOXA1 (homeobox A1)
- HOXC10 (homeobox C10)
- HOXD10 (homeobox D10)
- IGDCC3 (immunoglobulin superfamily DCC subclass member 3)
- JPH3 (junctophilin 3)
- JPH4 (junctophilin 4)
- KCNA1 (potassium voltage-gated channel subfamily A member 1)
- MECP2 (methyl-CpG binding protein 2)
- MYH10 (myosin heavy chain 10)
- NBN (nibrin)
- NEFL (neurofilament light chain)
- NKX6-2 (NK6 homeobox 2)
- NLGN2 (neuroligin 2)
- NPAS1 (neuronal PAS domain protein 1)
- NPAS3 (neuronal PAS domain protein 3)
- NR4A3 (nuclear receptor subfamily 4 group A member 3)
- NRXN1 (neurexin 1)
- OPA3 (outer mitochondrial membrane lipid metabolism regulator OPA3)
- PAFAH1B1 (platelet activating factor acetylhydrolase 1b regulatory subunit 1)
- PDE8B (phosphodiesterase 8B)
- PENK (proenkephalin)
- PNKD (PNKD metallo-beta-lactamase domain containing)
- POMK (protein O-mannose kinase)
- POU4F2 (POU class 4 homeobox 2)
- POU4F3 (POU class 4 homeobox 3)
- PRKN (parkin RBR E3 ubiquitin protein ligase)
- PRRT2 (proline rich transmembrane protein 2)
- RAC3 (Rac family small GTPase 3)
- RBFOX1 (RNA binding fox-1 homolog 1)
- RBFOX2 (RNA binding fox-1 homolog 2)
- SCN1A (sodium voltage-gated channel alpha subunit 1)
- SCN8A (sodium voltage-gated channel alpha subunit 8)
- SHANK1 (SH3 and multiple ankyrin repeat domains 1)
- SLC1A3 (solute carrier family 1 member 3)
- SLITRK6 (SLIT and NTRK like family member 6)
- SLURP1 (secreted LY6/PLAUR domain containing 1)
- SPART (spartin)
- STRA6 (signaling receptor and transporter of retinol STRA6)
- TCF15 (transcription factor 15)
- TNR (tenascin R)
- TPP1 (tripeptidyl peptidase 1)
- UCHL1 (ubiquitin C-terminal hydrolase L1)
